Compound: CHEMBL78625
Species: Homo sapiens
Database: DSigDB
Evidence: Therapeutic Target Database

Inhibitor (4):
- AR (androgen receptor)
- ESR1 (estrogen receptor 1)
- ESR2 (estrogen receptor 2)
- NR3C1 (nuclear receptor subfamily 3 group C member 1)
